Organism: Rattus norvegicus
Source: Gene Ontology annotations
Aspect: biological process
Evidence codes: IEA electronic annotation; IEP expression pattern; ISO sequence orthology; ISS sequence or structural similarity

Genes annotated directly (5):
- Bmp6 (bone morphogenetic protein 6): involved in, IEA; ISO
- Tfap2a (transcription factor AP-2 alpha): involved in, ISS; ISO
- Atp7a (ATPase copper transporting alpha): involved in, IEP PMID:19679821; IEP PMID:23174565
- Slc25a39 (solute carrier family 25, member 39): involved in, IEA; ISO
- Slc11a2 (solute carrier family 11 member 2): involved in, IEP PMID:17663481

Genes annotated directly: involved in, ISO (4):
- Hfe (homeostatic iron regulator)
- Tfr2 (transferrin receptor 2)
- B2m (beta-2 microglobulin)
- Tf (transferrin)

Further genes annotated to more specific terms (5):
Ireb2, Gsk3b, Mmp9, Ccnb1, Mmp1

GO term: cellular response to iron ion
Any process that results in a change in state or activity of a cell (in terms of movement, secretion, enzyme production, gene expression, etc.) as a result of an iron ion stimulus.
Identifier: GO:0071281
Synonyms: cellular response to iron
Parent terms: is a response to iron ion; is a cellular response to metal ion
Child terms with annotated genes: cellular response to iron(II) ion (1); cellular response to iron(III) ion (5)
